Disease: macrocytic anemia
Species: Rattus norvegicus
Database: Rat Genome Database disease ontology annotations
Description: An anemia that is characterized by the production of abnormally large red blood cells and mean corpuscular volume (MCV) (more than 100 fL).
Identifier: DOID:2361
Synonyms: macrocytic anaemia; macrocytic anemias
Parent terms: is a anemia
Child terms with annotated genes: chromosome 5q deletion syndrome (2); overhydrated hereditary stomatocytosis (1); megaloblastic anemia (14)
Evidence codes: ISO sequence orthology; ISS sequence or structural similarity

Genes annotated directly (9):
- Kmt2a (lysine methyltransferase 2A): ISO from ClinVar
- Tango2 (transport and golgi organization 2 homolog): ISO from ClinVar PMID:25741868
- Parn (poly(A)-specific ribonuclease): ISO from ClinVar PMID:17576681
- Kit (KIT proto-oncogene receptor tyrosine kinase): ISS from MouseDO
- Fance (FA complementation group E): ISO from ClinVar PMID:25741868
- Hbb-b1 (hemoglobin, beta adult major chain): ISO from ClinVar
- Apc (APC regulator of WNT signaling pathway): ISO from CTD PMID:27725143
- Rpl11 (ribosomal protein L11): ISO from ClinVar PMID:19061985
- Uba1 (ubiquitin-like modifier activating enzyme 1): ISO from ClinVar PMID:25741868

Further genes annotated to more specific terms (17):
Slc19a2, Cblif, Cubn, Mthfd1, Mmadhc, Klf1, Rhag, Per3, Maob, Amn, Mtrr, Dhfr, Mtr, Tln1, Tcn2, Slc19a1, Rps14
